# morphine receptor activity

Organism: Danio rerio
Source: Gene Ontology annotations
Aspect: molecular function
Evidence codes: IBA biological aspect of ancestor; IDA direct assay

Combining with morphine (17-methyl-7,8-didehydro-4,5alpha-epoxymorphinan-3,6alpha-diol), and transmitting the signal across the membrane by activating an associated G-protein.

Genes annotated directly (1):
- oprm1 (opioid receptor, mu 1): enables, IDA PMID:28284867; IBA

Identifier: GO:0038047
Parent terms: is a G protein-coupled opioid receptor activity
